TCA Cycle
Mus musculus, miEAA, miRPathDB WikiPathways mature

microRNAs (2):
mmu-miR-3099-3p mmu-miR-681
